intermediate stratum of POH
Mus musculus, Enrichr library Allen Brain Atlas

Set type: genes expressed above or below the brain average in a brain structure
Resource: http://www.brain-map.org/

Up-regulated or higher (301):
Aadac, Actrt2, Adam28, Adam30, Adamts18, Aff4, Aga, Akr1b10, Alppl2, Amacr, Anapc4, Ap4m1, Hap1, Arhgap27, Arhgap36, Arl10, Arl6, Arl5b, Arr3, Art4, Ascl1, Atp13a4, Atxn1, Avp, Awat2,
B3galnt1, Baiap3, Blcap, C12ORF10, C17ORF58, C5ORF42, Cadm1, Calcr, Camp, Cartpt, Castor1, Catsperb, Ccn4, Ccnb1, Ccnj, Cct6b, Cd200, Cd320, Cd99l2, Cdkn2c, Cebpe, Chtf18, Cirbp, Cln3, Cnn2,
Cnot10, Col15a1, Col25a1, Col2a1, Col9a2, Colec11, Coq8b, Cpa1, Crim1, Ctxn2, Cwc15, Cxcl13, Cyb561d2, Cybb, Cyp26a1, Dcp1b, Dcxr, Ddx19b, Ddx39b, Derl3, Dlk1, Dlx1, Dnajb4, Dnase2a, Dock6,
Donson, Dppa4, Dync2h1, Ece2, Ecel1, Eef1b2, Efhd1, Efna5, Eno4, Epm2aip1, Ern1, Erp29, Esr1, Fam53a, Fbxl4, Fbxo10, Fezf1, Fgd6, Fkbp6, Fmo1, Frmpd2, Fstl5, Fxyd4, Fxyd6, G6pc1,
Gabrg1, Gabrq, Gad2, Gal, Galr1, Rgs16, Gdpd2, Gemin5, Get1, Glg1, Gnl3l, Gnmt, Gpatch2, Gpc3, Gpr101, Gpr22, Gpr50, Gpr62, Gpx3, Grb10, Grik1, Gsta3, Gtf3c5, Ngb, Hal,
Heatr1, Hdc, Hesx1, HIST1H2BI, Hnrnpd, Hook3, Hoxa10, Hs6st2, Hsd17b13, Ifit1bl2, Igf2bp1, Il27ra, Impg1, Insl5, Ints9, Itgb6, Itih3, Jmjd8, Kcnv2, KIAA0895, KIAA1024L, Kiss1r, Klhl15, Kprp, Krt8,
Lhx9, Lmo1, Lrrc40, Ltf, Ly86, Magel2, Magohb, Map3k11, Map3k15, Marcksl1, Mbl2, Mcm4, Mesd, Mettl1, Mknk1, Mlc1, Mmachc, Morn1, Mpo, Ms4a5, Mttp, Muc13, N4bp2l1, Ncr1, Ndn,
Nenf, Nfkbid, Nipal4, Nipsnap3a, Nlrx1, Nnat, Npr2, Nr2f2, Nts, Nudcd2, Odad4, Or4k5, Otp, Oxt, P3h3, Pacrgl, Parp8, Pcdh17, Pcdh18, Pcdh8, Pcdhgc3, Pcsk1n, Pdik1l, Peg10, Peli1,
Pex7, Pgr, Phf5a, Plcb2, Plpp2, Plscr1, Pmch, Pnma8b, Pnoc, Podxl2, Ppm1m, Prmt2, Prpsap1, Prpsap2, Ptpro, Rab27b, Ralb, Rbbp6, Rbmx2, REG1B, Reg4, Rftn1, Rgs10, Rhbdd2, Ripk3,
Ripply3, Rnpc3, Rorb, Rpl3l, Rpl8, Rps15, Rps21, Rtl3, Rwdd2a, Rxfp3, S100pbp, Scara5, Scg2, Scml4, Sell, SERPINA1, Sft2d2, Sgcg, Sh3yl1, Sigirr, Slc13a1, SLC22A24, Slc25a24, Slc25a34, Slc5a11,
Slc67a1, Slc6a11, Smpd2, Sod3, Spata9, Spink5, Spint2, Ssbp4, Ssh1, Stard3nl, Stat5b, Surf4, Syt10, Tac2, Tbc1d10c, Tcea1, Tex22, Tex28, Tfap2e, Thsd1, Tlr9, Tlx2, Tmem161b, Tmem176a, Tmem183a,
Tmem190, Tmem234, Tmem86a, Trh, Trim55, Trpc5, Ttc24, Tubg2, Txndc11, Txndc2, Txndc5, Ulk3, Usp11, Vat1, Vat1l, Vax1, Wdr6, Wnt16, Xpc, Zbtb5, Zcchc12, Zdbf2, Zfp57, Zmym3, ZNF362,
ZNF483

Down-regulated or lower (300):
Abcb8, Abcg1, Abo, Acad11, Acer2, Actl6a, Acvr1, Adcy1, Agbl4, Agtpbp1, AKR1C3, Apba1, Arhgef37, Arl6ip4, Arl8b, Asah2, Asap1, Atg12, Atg9a, Atp5mg, Atp6v0a1, Atp6v1g1, Atp9b, Bace1, Bag5,
Bicd2, Bin3, Bnip1, Bud13, C11ORF87, C15ORF59, C18ORF32, C1ORF27, C4ORF19, C4ORF50, C6ORF106, C6ORF47, Cacng7, Cbx8, Ccdc43, Ccdc66, Ccdc88a, Ccdc91, Cdh7, Cdk14, Cdk5rap2, Cep43, Cerk, Chchd7, Clgn,
Cog6, Coro1b, Cox11, Cpeb1, Cpeb3, Ddx49, Dexi, Dhx16, Dnaaf10, Dnpep, Drc2, Drg2, Dusp12, Ehmt2, Eif1ax, Eif2b3, EIF2S3, Eml4, Eno1, Epha8, Erf, Exoc6b, Fam131b, Farsa, Fibcd1,
Fmo4, Foxi1, Foxk2, Fut2, Fxyd3, Galnt9, Gbf1, Gfod1, Glrx5, Glt1d1, Glt8d2, Gnal, Gnb5, Gopc, Gpr12, Gpr158, Gramd1b, Grb14, Gspt1, Gtf2e1, Gtf2h5, Gtpbp1, Gtpbp2, Gucy1a2, Hadha,
Hcfc1r1, Hdac1, Hdac9, Hephl1, Hexa, Hkdc1, Cpd, Iffo1, Ift88, Igf1r, Impa1, Ing3, Inhbb, Inpp4a, Ints6l, Irag2, Jam2, Jrkl, Katnb1, Kazald1, Kcnj11, Kcnj3, Kcnma1, Kcnn1, Khdc4,
KIAA0586, Kif1c, Kmt5a, Kpna2, Krt222, Krt73, L3mbtl4, Lama3, Lamtor3, Larp4, Larp6, Lats2, Lrig2, Lrrfip1, Lypla1, Mafg, Bap1, Man2a1, Map1lc3a, Mapk13, Mapk8, Mark1, Mcm2, Med24, Med4,
Mfap3l, Mgat5, Mipol1, Mix23, Mllt6, Mlx, Mlxip, Mon1a, Mrpl13, Mrpl3, Mtch2, Mthfd2l, Mtrex, Mybphl, Mylk3, Naaladl2, Napg, Ncapd3, Ncoa1, Ndc80, Ndufa3, Nek1, Nfib, Nfic, Nkiras1,
Notch1, Npas3, Nphp4, Nploc4, Nrk, Nsmce2, Ntng2, Nuak2, Pacsin3, Paip1, Patj, Pcdha7, Pcdhb8, Pdhx, Peds1, Pfn1, Pgs1, Pih1d1, Pls1, Polg, Polr3a, Polrmt, Ppm1b, Ppm1h, Ppp1r3d,
Ppp3cc, Prdm15, Prdm2, Prkca, Prrt3, Psmc1, Ptcd3, Ptk7, Purg, Pygo2, Rab11fip5, Rab3ip, Rad52, Ralgapa1, Ralgapa2, Ralgps1, Rapgef5, Rbl2, Rcbtb1, Rgs7bp, Rims1, Rims4, Rnf166, Rnf217, Rpa1,
Rpp14, Rps6ka3, Ruvbl1, Rwdd1, Sae1, Sclt1, Scn8a, Sec23a, Selenoi, Septin5, Septin7, Serf2, Sgpl1, Sh3pxd2a, Siae, SIAH1, Siah2, Skic8, Slc25a26, Slc25a37, Slc25a40, Slc45a1, Slc6a8, Slu7, Smad1,
Smc2, Smg6, Snf8, Soat1, St3gal6, Stard10, Stk39, Suds3, Supv3l1, Sv2b, Syt5, Syt7, Taf1b, Tg, Timm10, Tmem184c, Tmem216, Tmem232, Tomm22, Traf2, Trak1, Trim23, Trim37, Ttc39b, Ube2d1,
Ube2g1, Ubxn8, Uevld, Ugt1a6a, Usp48, Vax2, Vps13a, Vps18, Wars1, Wasf3, Wdr75, Wtap, Wwp1, Xpo4, Ypel4, Zbbx, Zc3h7b, Zfp212, Zfp382, Zfp608, Zfp62, Zkscan6, Zmat3, ZNF180, Zswim7
